# response to cycloheximide

Organism: Rattus norvegicus
Source: Gene Ontology annotations
Aspect: biological process
Evidence codes: IEP expression pattern; ISO sequence orthology

Any process that results in a change in state or activity of a cell or an organism (in terms of movement, secretion, enzyme production, gene expression, etc.) as a result of a cycloheximide stimulus. Cycloheximide (actidione) is an antibiotic produced by some Streptomyces species which interferes with protein synthesis in eukaryotes.

Genes annotated directly (5):
- Ghr (growth hormone receptor): involved in, ISO
- Borcs7 (BLOC-1 related complex subunit 7): acts upstream of or within, ISO
- Fas (Fas cell surface death receptor): involved in, IEP PMID:9253159
- Fga (fibrinogen alpha chain): involved in, IEP PMID:444225
- Bcl2l1 (Bcl2-like 1): acts upstream of or within, ISO

Shown not to apply (1):
- Ghr : involved in, ISO

Further genes annotated to more specific terms (3):
Myc, Serpine1, Xrn1

Identifier: GO:0046898
Synonyms: response to actidione
Parent terms: is a response to alcohol; is a response to ketone; is a response to nitrogen compound
Child terms with annotated genes: cellular response to cycloheximide (3)
